Antigone vipio: curated Gene Ontology annotations
Source: UniProt-GOA
Evidence codes: ISS sequence or structural similarity

mitochondrial inner membrane (cellular component, GO:0005743)
- MT-CYB (Cytochrome b): located in, ISS
